mannosidase activity (GO:0015923)
Mus musculus, miEAA, GO Annotations indirect mature

microRNAs (33):
mmu-miR-466l-5p, mmu-miR-599, mmu-miR-1195, mmu-miR-592-5p, mmu-miR-669n, mmu-miR-290a-5p, mmu-miR-3082-5p, mmu-miR-466i-5p, mmu-miR-466d-5p, mmu-miR-298-5p, mmu-miR-3059-5p, mmu-miR-3090-3p, mmu-miR-3089-5p, mmu-miR-709, mmu-miR-706, mmu-miR-181a-5p, mmu-miR-292a-5p, mmu-miR-804, mmu-miR-466n-5p, mmu-miR-5135, mmu-miR-1970, mmu-miR-10a-5p, mmu-miR-466k, mmu-miR-340-5p, mmu-miR-15a-5p,
mmu-miR-665-3p, mmu-miR-363-5p, mmu-miR-876-5p, mmu-miR-139-5p, mmu-miR-1199-5p, mmu-miR-759, mmu-miR-10b-5p, mmu-miR-339-5p
